Organism: Mus musculus
Source: Rat Genome Database disease ontology annotations
Evidence codes: IAGP association of genotype and phenotype; ISO sequence orthology

Genes annotated directly (12):
- Asxl1 (ASXL transcriptional regulator 1): IAGP from MouseDO
- Itpkb (inositol 1,4,5-trisphosphate 3-kinase B): ISO from ClinVar PMID:25741868
- Nf1 (neurofibromin 1): ISO from ClinVar PMID:10678181
- Tcf3 (transcription factor 3): ISO from ClinVar PMID:25741868
- Notch1 (notch 1): ISO from ClinVar PMID:15472075
- Tet2 (tet methylcytosine dioxygenase 2): ISO PMID:19564637
- Cux1 (cut-like homeobox 1): ISO from ClinVar PMID:25741868
- Ddx41 (DEAD box helicase 41): ISO from ClinVar PMID:17576681 | susceptibility, ISO from OMIM
- Jak2 (Janus kinase 2): IAGP from MouseDO
- Pdgfrb (platelet derived growth factor receptor, beta polypeptide): IAGP from MouseDO; ISO PMID:12181402
- Etv6 (ets variant 6): ISO PMID:12181402
- Csf3r (colony stimulating factor 3 receptor): ISO PMID:23897249

Further genes annotated to more specific terms (23):
Bcl2l1, Calr, Cd36, Cd40lg, Elane, Epor, Fgf2, Gata1, Gsr, Gstm1, Hba-a1, Hbb-b1, Hfe, Ifna2, Mpl, Myb, Pdgfa, Pdgfb, Sh2b3, Tgfb1, Thpo, Vcam1, Vwf

Disease: myeloproliferative neoplasm
A myeloid neoplasm that is characterized by a group of slow growing blood cancers in which large numbers of abnormal red blood cells, white blood cells, or platelets grow and spread in the bone marrow and the peripheral blood.
Identifier: DOID:2226
Synonyms: chronic myeloproliferative disease; chronic myeloproliferative disorder; CMPD; CMPD, U; Myeloproliferative Neoplasms
Parent terms: is a myeloid neoplasm
Child terms with annotated genes: transient myeloproliferative syndrome (1); myeloproliferative disorder with eosinophilia (1); essential thrombocythemia (16); polycythemia vera (11)
